GO term: negative regulation of 3'-UTR-mediated mRNA stabilization
Species: Mus musculus
Database: Gene Ontology annotations
Description: Any process that stops, prevents or reduces the frequency, rate or extent of 3'-UTR-mediated mRNA stabilization.
Identifier: GO:1905869
Synonyms: down regulation of 3'-untranslated region-mediated mRNA stabilization; down regulation of 3'-UTR-mediated mRNA stabilization; down-regulation of 3'-untranslated region-mediated mRNA stabilization; down-regulation of 3'-UTR-mediated mRNA stabilization; downregulation of 3'-untranslated region-mediated mRNA stabilization; downregulation of 3'-UTR-mediated mRNA stabilization
Parent terms: is a negative regulation of biological process; is a positive regulation of mRNA catabolic process; is a regulation of 3'-UTR-mediated mRNA stabilization
Regulates: negatively regulates 3'-UTR-mediated mRNA stabilization
Aspect: biological process
Evidence codes: IEA electronic annotation; IMP mutant phenotype; ISO sequence orthology

Genes annotated directly (5):
- Jak2 (Janus kinase 2): acts upstream of or within, ISO
- Mettl16 (methyltransferase 16, N6-methyladenosine): involved in, IEA; ISO
- Qki (quaking, KH domain containing RNA binding): involved in, IMP PMID:31868295
- Stat3 (signal transducer and activator of transcription 3): acts upstream of or within, ISO
- Zfp36 (zinc finger protein 36): involved in, IEA; ISO
